microRNA: rno-miR-872-5p
Species: Rattus norvegicus
Database: miRDB v6.0
Method: targets predicted by MirTarget, scored from 50 to 100; a score above 80 is most likely real

Predicted targets, score 80 to 90 (15):
- Aldh1l2 (aldehyde dehydrogenase 1 family, member L2)
- Apc2 (APC regulator of WNT signaling pathway 2)
- Cflar (CASP8 and FADD-like apoptosis regulator)
- Cltc (clathrin heavy chain)
- Cxxc5 (CXXC finger protein 5)
- Dtx3l (deltex E3 ubiquitin ligase 3L)
- Golga7 (golgin A7)
- Hsp90aa1 (heat shock protein 90 alpha family class A member 1)
- Jade1 (jade family PHD finger 1)
- Lrrtm2 (leucine rich repeat transmembrane neuronal 2)
- Naf1 (nuclear assembly factor 1 ribonucleoprotein)
- Rnf180 (ring finger protein 180)
- Sod3 (superoxide dismutase 3)
- Srsf7 (serine and arginine rich splicing factor 7)
- Syt11 (synaptotagmin 11)

Predicted targets, score 90 to 100 (4):
- Commd8 (COMM domain containing 8)
- Mblac1 (metallo-beta-lactamase domain containing 1)
- Rap2c (RAP2C, member of RAS oncogene family)
- Uhmk1 (U2AF homology motif kinase 1)
